Organism: Macaca mulatta
Source: Gene Ontology annotations
Aspect: biological process
Evidence codes: IEA electronic annotation

Genes annotated directly: involved in, IEA (4):
- BMP10 (bone morphogenetic protein 10)
- ENG (endoglin)
- NOG (noggin)
- PROX1 (prospero homeobox 1)

GO term: atrial cardiac muscle tissue morphogenesis
The process in which the anatomical structure of cardiac atrium muscle is generated and organized.
Identifier: GO:0055009
Synonyms: atrial heart muscle morphogenesis; atrial myocardium morphogenesis; cardiac atrium muscle morphogenesis
Parent terms: is a cardiac muscle tissue morphogenesis; part of cardiac atrium morphogenesis; part of atrial cardiac muscle tissue development
